Organism: Homo sapiens
Source: Enrichr library Rare Diseases GeneRIF ARCHS4 Predictions
Set type: genes associated with a disease
Resource: https://www.ncbi.nlm.nih.gov/gene/about-generif

Genes (200):
ABCA12, ADAM8, ADCY7, ALOX12B, ALOXE3, ANAPC2, ANXA11, AP5B1, AP5Z1, APH1A, AQP3, ARAP1, ARHGAP27, ARHGAP30, ARHGAP4, ARHGAP45, ARHGEF1, ARHGEF18, ASPRV1, BCL3, CALML5, CAPNS2, CD4, CDSN, CERS3,
CRTC2, CRYBG1, CSK, CSTA, CTDSP1, CYBA, CYTH1, DCAF15, DENND1C, DMKN, DNM2, DSC1, DSC3, DSG1, DSG3, DSP, EFHD2, EHBP1L1, EHD1, ELF4, ELL, EML3, FBRS, FCHSD1, FLG2,
FMNL1, FURIN, GAK, GJB2, GJB6, GMIP, GNAI2, GPSM3, GRHL3, GRK2, GRK6, GRN, HCLS1, HELZ2, HLA-A, HLA-B, HLA-E, IFFO2, IL10RA, IL36G, IL36RN, IL4R, ISY1-RAB43, IVL, JUP,
KCNK7, KDM2A, KLF13, KLK7, KPLCE, KPRP, KRT1, KRT14, KRT16, KRT2, KRT6A, KRT6B, KRT6C, KRTDAP, LAD1, LAPTM5, LCE1A, LCE1B, LCE1C, LCE1F, LCE2B, LCE2C, LCE2D, LCE6A, LGALS7,
LGALS7B, LGALS9, LORICRIN, LRCH4, LRP10, LSP1, LY6D, LYPD3, MAN2B1, MAPKAPK2, MGAT1, MINK1, MYO1G, MYO9B, NBEAL2, NFKB2, NINJ1, NIPAL4, NLRC5, NOD2, OGFR, PARP10, PERP, PGLYRP3, PGLYRP4,
PI3, PIK3R5, PIM3, PKP1, PKP3, PPARD, PPL, PPP1R18, PPP6R1, PRKCD, PSAPL1, PTPN6, RAB35, RAPGEF1, RASAL3, RASSF5, RELB, RHOG, RIN3, RNF19B, RP1-20N18.10, RPS6KA1, RXRA, S100A7, SACK1G,
SBNO2, SBSN, SEPTIN9, SERPINA12, SERPINB12, SERPINB13, SFN, SH3BP1, SHKBP1, SIPA1, SLURP1, SPINK5, SPRR1A, SPRR1B, SPRR2A, SPRR2B, SPRR2D, SPRR2E, SPRR2G, SQOR, STAT6, STXBP2, SUN2, TAP1, TCIRG1,
TGFB1, TGM1, TICAM1, TMBIM1, TMEM127, TMEM259, TNFRSF14, TNFRSF1B, TNIP1, TP63, TRABD, TRAF1, TRIM25, TRIM29, TYK2, TYMP, UNC93B1, UPF1, VASP, WAS, WDR81, WFDC5, ZC3H12A, ZDHHC5, ZNF750

Set: Epidermodysplasia verruciformis
